# iga deficiency

Organism: Homo sapiens
Source: Harmonizome dataset GAD Gene-Disease Associations
Set type: disease
Association: gene-disease associations curated from genetic association studies
Measurement: genetic association by data aggregation from genome-wide association and other genetic association studies

A B cell deficiency that is an autosomal recessive disorder caused by mutation in the IgA (CD79 alpha) antigen receptor. (Human Disease Ontology, DOID_0060025)

Genes (9):
- HLA-A (major histocompatibility complex, class I, A)
- HLA-B (major histocompatibility complex, class I, B)
- HLA-DQA1 (major histocompatibility complex, class II, DQ alpha 1)
- HLA-DRB1 (major histocompatibility complex, class II, DR beta 1)
- IGHA1 (immunoglobulin heavy constant alpha 1)
- IL10 (interleukin 10)
- IL6 (interleukin 6)
- MSH5 (mutS homolog 5)
- TNFRSF13B (TNF receptor superfamily member 13B)
